GO term: metallodipeptidase activity
Species: Xenopus laevis
Database: Gene Ontology annotations
Description: Catalysis of the hydrolysis of a dipeptide by a mechanism in which water acts as a nucleophile, one or two metal ions hold the water molecule in place, and charged amino acid side chains are ligands for the metal ions.
Identifier: GO:0070573
Synonyms: metallo-exo-dipeptidase activity; metalloexodipeptidase activity
Parent terms: is a metalloexopeptidase activity; is a dipeptidase activity
Aspect: molecular function
Evidence codes: IEA electronic annotation; ISS sequence or structural similarity

Genes annotated directly (4):
- cndp2.S (CNDP dipeptidase 2 (metallopeptidase M20 family) S homeolog): enables, IEA
- cndp1.L (carnosine dipeptidase 1 (metallopeptidase M20 family) L homeolog): enables, IEA
- cndp2.L (CNDP dipeptidase 2 (metallopeptidase M20 family) L homeolog): enables, IEA
- cpq.L (carboxypeptidase Q L homeolog): enables, IEA; ISS
